# 16818636-TableS2

Organism: Homo sapiens
Source: Harmonizome dataset GeneSigDB Published Gene Signatures
Set type: PubMedID
Association: gene-PubMedID associations by PubMedID of publication reporting gene signature
Measurement: association by data aggregation

Genes (209):
ACSL4, ACSM3, ADGRG3, ADRB1, AHR, ALB, ALDH1A1, ALOX5, ANGPT1, ANGPT2, APLF, APOL4, ARHGAP22, ARHGEF3, ARID5B, ARRDC4, ATP10D, ATP1B1, AUTS2, BAMBI, BDNF, BEND6, BMP2K, BST2, CARINH,
CAV1, CCL18, CCL7, CD163, CD69, CDKN1C, CELA2B, CH25H, CLEC10A, CLEC2B, CLSTN3, CMPK2, COL24A1, CREBRF, CRHBP, CRISP2, CRISP3, CTSG, CXCL10, CXCL5, CYP1A1, DDX60, DDX60L, DMXL2, DST,
DTX3L, EIF2AK2, ENTPD1, EPSTI1, ERG, ERMAP, ETS1, EVI2A, FCGR2B, FCGR2C, FCRL4, FGF18, FOXP1, FRAS1, FREM1, GALNT2, GBP1, GBP3, GLUL, GLYATL2, GMPR, GUCY1A1, H2AC6, HBE1, HERC5,
HERC6, HEY1, HGF, HLX, HOPX, HOXA3, HOXA5, HOXA6, HOXA7, HOXB3, IDO1, IFI16, IFI27, IFI35, IFI44, IFI44L, IFI6, IFIH1, IFIT1, IFIT2, IFIT3, IFIT5, IFITM1, IGFBP4, IGHM,
IL7R, INPP4B, IRF7, IRF9, IRX3, ISG15, JCHAIN, KIAA0513, KIF13A, KLF5, LGALS3BP, LIF, LOX, LY6E, MAFB, MALAT1, MAP7, MECOM, MEF2C, MEIS1, MIR21, MLLT3, MTCL1, MVB12A, MVP,
MX1, MX2, MYCN, MYCT1, NCOA7, NDFIP2, NEAT1, NEGR1, NFAT5, NKAIN2, OAS1, OAS2, OAS3, OASL, OFD1, OLFM3, OSBPL6, OSM, PARP10, PARP12, PARP14, PARP9, PBX3, PCDH9, PDE1C,
PDE3A, PHACTR4, PLA2G4A, PLPP1, PLSCR1, PPBP, PRG3, PRSS23, PTGER3, PTGS1, PTGS2, PTPN13, PTPRD, QPRT, RAB27B, RAP1A, RAPGEF5, RBPMS, REN, RHOBTB1, RIGI, RNASE6, RNF213, RPS6KA5, RSAD2,
RTN1, S100A10, S100A8, S100A9, SAMD9, SAMD9L, SCN2A, SCN9A, SDSL, SERPING1, SHFL, SLC12A8, SLC27A6, SLC5A3, SOX4, SP110, SPINK2, ST6GALNAC1, STAT1, STAT2, TCN1, TEX15, TGFBI, TOX, TRIM22,
TRIM25, TRIM9, TSLP, TTC28, TXK, USP18, VNN1, XAF1, ZNF503

Study: PMID:16818636
Link: http://genesigdb.org/genesigdb/signaturedetail.jsp?signatureId=16818636-TableS2
